Compound: TROGLITAZONE
Species: Homo sapiens
Database: DGIdb

Targets (26):
- ALOX15B (arachidonate 15-lipoxygenase type B): DTC
- APOE (apolipoprotein E): NCI
- BDNF (brain derived neurotrophic factor): NCI
- CCND1 (cyclin D1): NCI
- CXCL8 (C-X-C motif chemokine ligand 8): NCI
- CYP1A2 (cytochrome P450 family 1 subfamily A member 2): DTC
- CYP2C19 (cytochrome P450 family 2 subfamily C member 19): DTC
- CYP2C9 (cytochrome P450 family 2 subfamily C member 9): DTC
- CYP2D6 (cytochrome P450 family 2 subfamily D member 6 (gene/pseudogene)): DTC
- CYP3A4 (cytochrome P450 family 3 subfamily A member 4): DTC
- GADD45A (growth arrest and DNA damage inducible alpha): NCI
- GSTM1 (glutathione S-transferase mu 1): NCI
- GSTT1 (glutathione S-transferase theta 1): PharmGKB
- LEP (leptin): NCI
- MYC (MYC proto-oncogene, bHLH transcription factor): NCI
- NFE2L2 (NFE2 like bZIP transcription factor 2): DTC
- NR1I2 (nuclear receptor subfamily 1 group I member 2): PharmGKB
- PIK3CB (phosphatidylinositol-4,5-bisphosphate 3-kinase catalytic subunit beta): NCI
- PIK3CG (phosphatidylinositol-4,5-bisphosphate 3-kinase catalytic subunit gamma): NCI
- PPARG (peroxisome proliferator activated receptor gamma): agonist; ChEMBL, DTC, GuideToPharmacology
- SLC2A4 (solute carrier family 2 member 4): NCI
- SLCO1B1 (solute carrier organic anion transporter family member 1B1): NCI, PharmGKB
- TRPM3 (transient receptor potential cation channel subfamily M member 3): blocker; GuideToPharmacology
- UGT1A10 (UDP glucuronosyltransferase family 1 member A10): NCI
- VCAM1 (vascular cell adhesion molecule 1): NCI
- XIAP (X-linked inhibitor of apoptosis): NCI
